Organism: Homo sapiens
Source: Harmonizome dataset DISEASES Text-mining Gene-Disease Association Evidence Scores
Set type: disease
Association: gene-disease associations from automated text-mining of biomedical literature
Measurement: association by text-mining

Genes (17):
GRM3, COMT, DRD2, NOVA2, RNASE2, DRD4, NRG1, TRH, MPIG6B, CTSC, HTR3A, TBX1, FMR1, IL2, PLA2G1B, CRH, BDNF

Gene set: schizophreniform disorder
A psychotic disorder that involves schizophrenia symptoms over time period of one month. (Human Disease Ontology, DOID_11328)
